microRNA set: mitotic DNA damage checkpoint signaling (GO:0044773)
Species: Homo sapiens
Database: miEAA, GO Annotations indirect mature

microRNAs (82):
hsa-miR-103a-3p, hsa-miR-10b-5p, hsa-miR-124-3p, hsa-miR-128-3p, hsa-miR-1297, hsa-miR-130a-3p, hsa-miR-130b-3p, hsa-miR-1468-3p, hsa-miR-16-5p, hsa-miR-182-5p, hsa-miR-183-5p, hsa-miR-19a-3p, hsa-miR-19b-3p, hsa-miR-205-3p, hsa-miR-2053, hsa-miR-2113, hsa-miR-216a-3p, hsa-miR-26a-5p, hsa-miR-26b-5p, hsa-miR-27a-3p, hsa-miR-27b-3p, hsa-miR-301a-3p, hsa-miR-301b-3p, hsa-miR-3666, hsa-miR-3680-5p,
hsa-miR-3681-3p, hsa-miR-3691-3p, hsa-miR-376c-3p, hsa-miR-383-5p, hsa-miR-3919, hsa-miR-3942-3p, hsa-miR-4295, hsa-miR-4465, hsa-miR-454-3p, hsa-miR-4756-3p, hsa-miR-4803, hsa-miR-4999-3p, hsa-miR-513a-5p, hsa-miR-519a-3p, hsa-miR-519b-3p, hsa-miR-519c-3p, hsa-miR-548a-5p, hsa-miR-548ab, hsa-miR-548ad-5p, hsa-miR-548ae-5p, hsa-miR-548aj-5p, hsa-miR-548ak, hsa-miR-548am-5p, hsa-miR-548an, hsa-miR-548ap-5p,
hsa-miR-548aq-5p, hsa-miR-548ar-5p, hsa-miR-548as-5p, hsa-miR-548au-5p, hsa-miR-548aw, hsa-miR-548ay-5p, hsa-miR-548b-5p, hsa-miR-548bb-5p, hsa-miR-548c-5p, hsa-miR-548d-5p, hsa-miR-548f-5p, hsa-miR-548g-5p, hsa-miR-548h-5p, hsa-miR-548i, hsa-miR-548j-5p, hsa-miR-548n, hsa-miR-548o-5p, hsa-miR-548q, hsa-miR-548w, hsa-miR-548x-5p, hsa-miR-548y, hsa-miR-5582-5p, hsa-miR-559, hsa-miR-5694, hsa-miR-5695,
hsa-miR-5697, hsa-miR-595, hsa-miR-6074, hsa-miR-6736-3p, hsa-miR-7153-3p, hsa-miR-8068, hsa-miR-877-3p
